# PMC10262980-NIHMS1793749-supplement-6.pdf-0-TP53 TP53

Organism: Homo sapiens
Source: Enrichr library Rummagene transcription factors
Set type: gene sets mined from supplementary tables of open-access papers
Resource: https://rummagene.com/

Genes (27):
NBN, ATM, FANCA, FANCD2, PIK3R1, AR, PIK3CA, MRE11, PALB2, PTEN, TSC2, ATRX, CCND1, CHEK2, RAD51, CCND3, CDKN2A, AKT1, BRCA1, TSC1, RNF43, CTNNB1, APC, BRCA2, PIK3CB,
RB1, CCND2

Study: PMC10262980
